# autosomal recessive limb-girdle muscular dystrophy type 2N

Organism: Danio rerio
Source: Alliance of Genome Resources disease annotations
Evidence codes: IEA electronic annotation

An autosomal recessive limb-girdle muscular dystrophy that has material basis in homozygous or compound heterozygous mutation in the POMT2 gene on chromosome 14q24.3.

Associated genes (1):
- pomt2 (protein-O-mannosyltransferase 2): implicated via orthology, IEA based on POMT2 (Hsa)

Identifier: DOID:0110298
Synonyms: LGMD2N; LGMDR14; limb-girdle muscular dystrophy, autosomal recessive 14; limb-girdle muscular dystrophy-dystroglycanopathy, POMT2-related; limb-girdle muscular dystrophy-dystroglycanopathy, type C2; limb-girdle muscular dystrophy, type 2N
Parent terms: is a autosomal recessive limb-girdle muscular dystrophy
